Transcription factor: Cdk6 (cyclin dependent kinase 6) (part 3 of 3)
Species: Mus musculus
Database: TFLink, small- and large-scale evidence

Targets, continued:
Rac3, Racgap1, Rack1, Rad1, Rad17, Rad18, Rad21, Rad23a, Rad23b, Rad50, Rad51ap1, Rad51b, Rad51c, Rad51d, Rad52, Rad54b, Rad54l, Rad54l2, Rad9a, Rad9b, Rae1, Raf1, Rag1, Rag2, Rai1,
Rala, Ralb, Ralbp1, Ralgapa1, Ralgapa2, Ralgapb, Ralgds, Ralgps1, Ralgps2, Raly, Ramac, Ramacl, Ramp1, Ran, Ranbp1, Ranbp10, Ranbp2, Ranbp3, Ranbp6, Ranbp9, Rangap1, Rangrf, Rap1a, Rap1b, Rap1gap,
Rap1gds1, Rap2a, Rap2c, Rapgef1, Rapgef2, Rapgef3, Rapgef6, Rapgefl1, Raph1, Rapsn, Rara, Rars1, Rars2, Rasa1, Rasa2, Rasa3, Rasa4, Rasal1, Rasd1, Rasgrf2, Rasgrp2, Rasgrp3, Rasl10a, Rasl11b, Rasl2-9,
Rassf1, Rassf2, Rassf3, Rassf4, Rassf5, Rassf7, Raver1, Rb1, Rb1cc1, Rbak, Rbbp4, Rbbp5, Rbbp6, Rbbp7, Rbbp8, Rbck1, Rbfa, Rbfox3, Rbis, Rbks, Rbl1, Rbl2, Rbm11, Rbm12, Rbm12b1,
Rbm12b2, Rbm14, Rbm15, Rbm17, Rbm18, Rbm19, Rbm22, Rbm25, Rbm26, Rbm27, Rbm3, Rbm33, Rbm34, Rbm38, Rbm39, Rbm4, Rbm41, Rbm42, Rbm45, Rbm46, Rbm47, Rbm48, Rbm4b, Rbm5, Rbm6,
Rbm7, Rbm8a, Rbms1, Rbms2, Rbmx, Rbmx2, Rbmxl1, Rbp2, Rbp7, Rbpj, Rbpjl, Rbpms, Rbpms2, Rbsn, Rbx1, Rc3h1, Rc3h2, Rcan1, Rcan2, Rcan3, Rcbtb1, Rcbtb2, Rcc1, Rcc1l, Rcc2,
Rccd1, Rce1, Rchy1, Rcl1, Rcn1, Rcn2, Rcor1, Rcor2, Rcsd1, Rdh10, Rdh11, Rdh12, Rdh13, Rdh14, Rdh5, Rdm1, Recql, Recql4, Recql5, Reep2, Reep4, Reep6, Rela, Relb, Relch,
Rell1, Rell2, Relt, Renbp, Repin1, Reps1, Rer1, Rere, Resf1, Rest, Retreg1, Retreg2, Retreg3, Retsat, Rev1, Rev3l, Rex1bd, Rexo1, Rexo2, Rexo4, Rexo5, Rfc1, Rfc2, Rfc3, Rfc4,
Rfc5, Rfesd, Rffl, Rfk, Rflnb, Rfng, Rft1, Rftn1, Rfwd3, Rfx1, Rfx2, Rfx3, Rfx4, Rfx5, Rfx7, Rfxank, Rfxap, Rgcc, Rgl1, Rgl2, Rgp1, Rgs1, Rgs10, Rgs12, Rgs14,
Rgs18, Rgs19, Rgs2, Rgs20, Rgs8, Rgs9, Rgs9bp, Rhbdd1, Rhbdd2, Rhbdd3, Rhbdf2, Rhcg, Rhd, Rheb, Rhebl1, Rhno1, Rhoa, Rhob, Rhobtb1, Rhobtb2, Rhof, Rhog, Rhoh, Rhoq, Rhot1,
Rhot2, Rhpn2, Ribc1, Ric1, Ric8a, Ric8b, Rictor, Rida, Rif1, Rilpl2, Rin1, Rin3, Ring1, Rinl, Rint1, Riok2, Riok3, Riox1, Riox2, Ripk1, Ripk2, Ripor1, Ripor2, Ripor3, Rit1,
Rita1, Rlf, Rlim, Rmc1, Rmdn1, Rmdn3, Rmi1, Rmi2, Rmnd1, Rmnd5a, Rmnd5b, Rmp64, Rnase12, Rnase4, Rnase6, Rnaseh1, Rnaseh2a, Rnaseh2b, Rnaseh2c, Rnasek, Rnasel, Rnaset2a, Rnaset2b, Rnd2, Rnd3,
Rnf10, Rnf103, Rnf11, Rnf111, Rnf113a1, Rnf113a2, Rnf114, Rnf115, Rnf121, Rnf123, Rnf126, Rnf128, Rnf13, Rnf135, Rnf139, Rnf14, Rnf141, Rnf144a, Rnf145, Rnf146, Rnf149, Rnf150, Rnf157, Rnf166, Rnf167,
Rnf168, Rnf169, Rnf170, Rnf181, Rnf185, Rnf187, Rnf19a, Rnf19b, Rnf2, Rnf20, Rnf208, Rnf213, Rnf214, Rnf215, Rnf216, Rnf220, Rnf227, Rnf24, Rnf25, Rnf26, Rnf31, Rnf34, Rnf38, Rnf4, Rnf40,
Rnf41, Rnf43, Rnf44, Rnf5, Rnf6, Rnf7, Rnf8, Rnft1, Rnft2, Rngtt, Rnls, Rnmt, Rnpc3, Rnpep, Rnpepl1, Rnps1, Ro60, Robo2, Robo3, Rock1, Rock2, Rogdi, Romo1, Ropn1l, Ros1,
Rpa1, Rpa3, Rpain, Rpap1, Rpap2, Rpap3, Rpe, Rpf1, Rpf2, Rpgrip1, Rpgrip1l, Rpia, Rpl10, Rpl10a, Rpl11, Rpl12, Rpl13, Rpl13a, Rpl14, Rpl15, Rpl17, Rpl18, Rpl18a, Rpl19, Rpl21,
Rpl22, Rpl22l1, Rpl23, Rpl23a, Rpl24, Rpl26, Rpl27, Rpl27a, Rpl28, Rpl29, Rpl3, Rpl30, Rpl31, Rpl32, Rpl34, Rpl35, Rpl35a, Rpl36, Rpl36a, Rpl37, Rpl37a, Rpl38, Rpl39, Rpl4, Rpl41,
Rpl5, Rpl6, Rpl7, Rpl7a, Rpl7l1, Rpl8, Rpl9, Rplp0, Rplp1, Rplp2, Rpn1, Rpn2, Rpp14, Rpp21, Rpp25l, Rpp30, Rpp38, Rpp40, Rprd1a, Rprd1b, Rprd2, Rprm, Rps10, Rps11, Rps12,
Rps13, Rps14, Rps15, Rps15a, Rps16, Rps17, Rps18, Rps19, Rps19bp1, Rps2, Rps20, Rps21, Rps23, Rps24, Rps25, Rps26, Rps27, Rps27a, Rps27l, Rps28, Rps29, Rps3, Rps3a1, Rps4x, Rps5,
Rps6, Rps6ka1, Rps6ka2, Rps6ka3, Rps6ka4, Rps6ka5, Rps6kb1, Rps6kb2, Rps6kc1, Rps7, Rps8, Rps9, Rpsa, Rptor, Rpusd1, Rpusd2, Rpusd3, Rpusd4, Rrad, Rraga, Rragb, Rragc, Rras, Rras2, Rrbp1,
Rreb1, Rrh, Rrm1, Rrm2, Rrm2b, Rrn3, Rrp1, Rrp12, Rrp15, Rrp1b, Rrp36, Rrp7a, Rrp8, Rrp9, Rrs1, Rsad1, Rsad2, Rsbn1, Rsbn1l, Rsf1, Rsl1, Rsl1d1, Rsl24d1, Rsph14, Rsph3a,
Rsph3b, Rsph9, Rspry1, Rsrc1, Rsrc2, Rsrp1, Rsu1, Rtca, Rtcb, Rtel1, Rtf1, Rtf2, Rtkn, Rtkn2, Rtl5, Rtn2, Rtn3, Rtn4, Rtn4ip1, Rtn4r, Rtn4rl1, Rtraf, Rttn, Rubcn, Rubcnl,
Rufy2, Rufy3, Rufy4, Rundc1, Rundc3a, Rundc3b, Runx2, Runx3, Rusc1, Rusf1, Ruvbl1, Ruvbl2, Rwdd1, Rwdd2a, Rwdd2b, Rwdd3, Rwdd4a, Rxrb, Rxylt1, Rybp, S100a10, S100a3, S100a6, S100pbp, S1pr2,
Saal1, Sac3d1, Sack1d, Sacm1l, Sacs, Sae1, Safb, Safb2, Samd1, Samd10, Samd15, Samd4, Samd8, Samd9l, Samhd1, Samm50, Samsn1, Samtor, Sanbr, Sap30, Sap30bp, Sap30l, Sapcd1, Sapcd2, Sar1a,
Sar1b, Saraf, Sardh, Sarm1, Sarnp, Sars1, Sars2, Sart1, Sart3, Sash3, Sass6, Sat1, Satb1, Satb2, Sav1, Saxo2, Saxo6, Saysd1, Sbds, Sbf1, Sbk1, Sbk2, Sbno1, Sbno2, Sc5d,
Scaf1, Scaf11, Scaf4, Scaf8, Scai, Scamp2, Scamp3, Scamp4, Scamp5, Scand1, Scap, Scarb1, Scarb2, Scd1, Scd2, Scel, Scfd1, Scfd2, Scgb1c1, Scimp, Sclt1, Scly, Scmh1, Scml4, Scn1a,
Scn2b, Scn4b, Scnm1, Scnn1g, Sco1, Sco2, Scoc, Scp2, Scpep1, Scrib, Scrn2, Scrn3, Scrt1, Scrt2, Scube3, Scyl1, Scyl2, Scyl3, Sdad1, Sdc1, Sdc4, Sdcbp, Sdccag8, Sde2, Sdf2,
Sdf2l1, Sdf4, Sdha, Sdhaf2, Sdhaf3, Sdhaf4, Sdhb, Sdhc, Sdhd, Sdk1, Sdk2, Sdr42e1, Sds, Sec11a, Sec11c, Sec13, Sec14l1, Sec14l2, Sec14l5, Sec16a, Sec22a, Sec22b, Sec22c, Sec23a, Sec23b,
Sec23ip, Sec24a, Sec24b, Sec24c, Sec24d, Sec31a, Sec61a1, Sec61a2, Sec61b, Sec61g, Sec62, Sec63, Secisbp2, Secisbp2l, Seh1l, Sel1l, Selenbp1, Selenof, Selenoh, Selenoi, Selenok, Selenom, Selenoo, Selenos, Selenot,
Selenow, Selplg, Sem1, Sema3a, Sema3b, Sema3f, Sema3g, Sema4a, Sema4b, Sema4d, Sema6b, Sema6c, Sema6d, Sema7a, Senp1, Senp2, Senp3, Senp5, Senp6, Senp7, Senp8, Sephs1, Sephs2, Sepsecs, Septin1,
Septin10, Septin11, Septin2, Septin6, Septin7, Septin8, Septin9, Serac1, Serbp1, Serf1, Serf2, Sergef, Serhl, Serinc1, Serinc3, Serinc4, Serinc5, Serp1, Serpina3f, Serpinb1a, Serpinb6a, Serpinb6b, Serpinb9, Serpinf1, Serpini1,
Sertad1, Sertad2, Sertad3, Sesn1, Sesn2, Sesn3, Set, Setd1a, Setd1b, Setd2, Setd3, Setd5, Setd6, Setd7, Setdb2, Setx, Sez6, Sez6l2, Sf1, Sf3a1, Sf3a2, Sf3a3, Sf3b1, Sf3b2, Sf3b3,
Sf3b4, Sf3b6, Sfi1, Sfmbt1, Sfpq, Sfr1, Sfswap, Sft2d1, Sft2d2, Sfxn1, Sfxn2, Sfxn3, Sfxn4, Sfxn5, Sgcb, Sgf29, Sgip1, Sgk1, Sgk2, Sgk3, Sgms1, Sgo1, Sgo2, Sgpl1, Sgpp1,
Sgsm1, Sgsm2, Sgsm3, Sgta, Sgtb, Sh2b1, Sh2b3, Sh2d2a, Sh2d3c, Sh2d5, Sh2d6, Sh3bgrl, Sh3bgrl2, Sh3bgrl3, Sh3bp1, Sh3bp2, Sh3bp5, Sh3bp5l, Sh3gl1, Sh3glb1, Sh3glb2, Sh3kbp1, Sh3rf1, Sh3tc1, Shank1,
Shank3, Sharpin, Shb, Shc1, Shc4, Shcbp1, Shcbp1l, Shf, Shisa3, Shisa5, Shkbp1, Shld1, Shld2, Shmt1, Shoc2, Shox2, Shpk, Shprh, Shq1, Shroom3, Siae, Siah1a, Siah1b, Siah2, Sidt2,
Siglecg, Sigmar1, Sik1, Sik2, Sik3, Sike1, Sil1, Simc1, Sin3a, Sin3b, Sinhcaf, Sipa1, Sipa1l1, Sipa1l3, Sir2l1, Siral2, Sirt1, Sirt2, Sirt3, Sirt4, Sirt6, Sirt7, Sit1, Siva1, Six5,
Ska1, Ska2, Ska3, Skap2, Ski, Skic2, Skic3, Skic8, Skil, Skp1, Skp2, Sla, Sla2, Slain1, Slain2, Slamf1, Slamf6, Slamf7, Slamf9, Slbp, Slc10a3, Slc10a7, Slc11a1, Slc11a2, Slc12a2,
Slc12a4, Slc12a5, Slc12a6, Slc12a7, Slc12a9, Slc13a4, Slc14a1, Slc15a3, Slc15a4, Slc16a1, Slc16a11, Slc16a13, Slc16a14, Slc16a3, Slc16a6, Slc17a5, Slc17a9, Slc18a1, Slc19a1, Slc19a2, Slc1a4, Slc1a5, Slc20a1, Slc20a2, Slc22a12,
Slc22a5, Slc23a1, Slc23a2, Slc23a4, Slc25a1, Slc25a10, Slc25a11, Slc25a12, Slc25a14, Slc25a15, Slc25a16, Slc25a17, Slc25a19, Slc25a20, Slc25a22, Slc25a23, Slc25a25, Slc25a26, Slc25a27, Slc25a28, Slc25a29, Slc25a3, Slc25a30, Slc25a32, Slc25a33,
Slc25a35, Slc25a36, Slc25a38, Slc25a39, Slc25a4, Slc25a40, Slc25a42, Slc25a44, Slc25a45, Slc25a46, Slc25a5, Slc25a51, Slc25a53, Slc26a11, Slc26a2, Slc26a6, Slc26a9, Slc27a4, Slc28a2, Slc29a1, Slc29a2, Slc29a3, Slc2a1, Slc2a3, Slc2a4,
Slc2a6, Slc2a7, Slc2a8, Slc2a9, Slc30a1, Slc30a4, Slc30a5, Slc30a6, Slc30a7, Slc30a9, Slc31a1, Slc31a2, Slc33a1, Slc33a2, Slc35a1, Slc35a3, Slc35a4, Slc35a5, Slc35b1, Slc35b2, Slc35b3, Slc35b4, Slc35c1, Slc35d1, Slc35d2,
Slc35e1, Slc35e2, Slc35e3, Slc35e4, Slc35f2, Slc35f3, Slc35f5, Slc35f6, Slc35g1, Slc35h1, Slc36a1, Slc37a2, Slc37a3, Slc37a4, Slc38a1, Slc38a10, Slc38a12, Slc38a2, Slc38a6, Slc38a7, Slc38a8, Slc38a9, Slc39a1, Slc39a10, Slc39a11,
Slc39a13, Slc39a14, Slc39a3, Slc39a6, Slc39a7, Slc39a8, Slc39a9, Slc3a2, Slc41a1, Slc41a3, Slc43a1, Slc43a2, Slc43a3, Slc44a1, Slc45a4, Slc46a1, Slc46a3, Slc48a1, Slc49a4, Slc4a11, Slc4a1ap, Slc4a2, Slc4a7, Slc4a8, Slc50a1,
Slc52a2, Slc52a3, Slc5a11, Slc5a3, Slc5a6, Slc60a1, Slc61a1, Slc66a1, Slc66a2, Slc66a3, Slc67a2, Slc68a1, Slc68a2, Slc6a19, Slc6a21, Slc6a4, Slc6a6, Slc71a2, Slc72a1, Slc75a1, Slc7a1, Slc7a3, Slc7a5, Slc7a6, Slc7a6os,
Slc7a7, Slc7a9, Slc8b1, Slc9a1, Slc9a5, Slc9a6, Slc9a7, Slc9a8, Slc9a9, Slc9d1, Slco4a1, Slf1, Slf2, Slfn2, Slfn3, Slfn5, Slfn8, Slirp, Slitrk5, Slk, Slmap, Slpi, Sltm, Slu7, Slx1b,
Slx4, Slx4ip, Slx9, Smad2, Smad3, Smad4, Smad5, Smad6, Smad7, Smap1, Smap2, Smarca4, Smarca5, Smarcad1, Smarcal1, Smarcb1, Smarcc1, Smarcc2, Smarcd1, Smarcd2, Smarcd3, Smarce1, Smc1a, Smc2, Smc3,
Smc4, Smc5, Smc6, Smchd1, Smcr8, Smdt1, Smg1, Smg5, Smg6, Smg7, Smg8, Smg9, Smim10l1, Smim11, Smim12, Smim13, Smim14, Smim19, Smim20, Smim24, Smim26, Smim29, Smim30, Smim33, Smim35,
Smim41, Smim5, Smim7, Smim8, Smn1, Smndc1, Smpd1, Smpd2, Smpd3, Smpd4, Smpdl3b, Sms, Smtn, Smtnl2, Smu1, Smurf1, Smurf2, Smyd2, Smyd3, Smyd4, Smyd5, Snai1, Snap23, Snap29, Snap47,
Snapc1, Snapc2, Snapc3, Snapc4, Snapc5, Snapin, Sncb, Snd1, Sned1, Snf8, Snhg16, Snip1, Snn, Snrk, Snrnp200, Snrnp25, Snrnp27, Snrnp35, Snrnp40, Snrnp48, Snrnp70, Snrpa, Snrpa1, Snrpb, Snrpb2,
Snrpc, Snrpd1, Snrpd2, Snrpd3, Snrpf, Snrpg, Sntb1, Sntb2, Snu13, Snupn, Snw1, Snx1, Snx10, Snx11, Snx12, Snx13, Snx14, Snx15, Snx16, Snx17, Snx18, Snx19, Snx2, Snx20, Snx21,
Snx22, Snx25, Snx27, Snx29, Snx3, Snx30, Snx32, Snx33, Snx4, Snx5, Snx6, Snx8, Soat1, Socs1, Socs2, Socs3, Socs4, Socs5, Socs6, Socs7, Sod1, Sod2, Son, Sorcs2, Sort1,
Sos1, Sos2, Sostdc1, Sowahc, Sox15, Sox4, Sp1, Sp100, Sp110, Sp2, Sp3, Sp4, Spa17, Spaca6, Spag4, Spag5, Spag7, Spag9, Spart, Spast, Spata1, Spata13, Spata17, Spata2, Spata20,
Spata24, Spata2l, Spata33, Spata6, Spata6l, Spata7, Spats1, Spc24, Spc25, Spcs1, Spcs2, Spcs3, Spdl1, Spdya, Spdye4b, Specc1, Specc1l, Spef1, Spef2, Speg, Spg11, Spg21, Spg7, Sphk1, Sphk2,
Spi1, Spice1, Spidr, Spindoc, Spink10, Spire2, Spmap2, Spmip2, Spmip7, Spn, Spns1, Spns2, Spo11, Spon2, Spop, Spopl, Spout1, Sppl2a, Sppl2b, Sppl3, Spr, Spred1, Spred2, Spred3, Spring1,
Sprtn, Spry1, Spry2, Spry4, Spryd3, Spryd4, Spryd7, Spsb1, Spsb3, Sptan1, Sptbn1, Sptbn4, Sptlc1, Sptlc2, Sptssa, Spty2d1, Spz1, Sqle, Sqstm1, Sra1, Srbd1, Srcap, Srcin1, Srd5a1, Srd5a3,
Srebf1, Srebf2, Srek1ip1, Srf, Srfbp1, Srgap2, Srgn, Sri, Srl, Srm, Srp14, Srp19, Srp68, Srp72, Srp9, Srpk1, Srpk2, Srpk3, Srpra, Srprb, Srr, Srrd, Srrm1, Srrm2, Srrm3,
Srrt, Srsf1, Srsf10, Srsf11, Srsf2, Srsf3, Srsf4, Srsf5, Srsf6, Srsf7, Srsf9, Ss18, Ss18l1, Ss18l2, Ssb, Ssbp1, Ssbp2, Ssbp3, Ssbp4, Ssc4d, Ssc5d, Ssh1, Ssh2, Ssmem1, Ssna1,
Ssr1, Ssr2, Ssr3, Ssr4, Ssrp1, Ssu72, Ssx2ip, St13, St3gal2, St3gal3, St3gal5, St3gal6, St6gal1, St6galnac3, St6galnac4, St6galnac6, St7, St7l, St8sia4, Stag1, Stag2, Stam, Stam2, Stambp, Stambpl1,
Stard10, Stard3, Stard3nl, Stard4, Stard5, Stard6, Stard7, Stard8, Stard9, Stat3, Stat5a, Stat5b, Stat6, Stau1, Stau2, Stc2, Steap3, Stil, Stim1, Stim2, Stimate, Stip1, Stk10, Stk11, Stk11ip,
Stk16, Stk17b, Stk24, Stk25, Stk26, Stk3, Stk32c, Stk35, Stk36, Stk38, Stk38l, Stk4, Stk40, Stkld1, Stmn1, Stn1, Stom, Stoml1, Stoml2, Ston1, Stox1, Stpg1, Strada, Stradb, Strap,
Strbp, Strip1, Strip2, Strn3, Strn4, Stt3a, Stt3b, Stub1, Stum, Stx11, Stx12, Stx16, Stx17, Stx18, Stx1a, Stx2, Stx4a, Stx5a, Stx6, Stx7, Stx8, Stxbp1, Stxbp3, Stxbp4, Stxbp5,
Styk1, Styx, Styxl1, Sub1, Sucla2, Suclg1, Suclg2, Suco, Suds3, Sufu, Sugct, Sugp1, Sugp2, Sugt1, Sult1d1, Sult6b1, Sumf1, Sumf2, Sumo1, Sumo2, Sumo3, Sun1, Sun2, Suox, Supt16,
Supt20, Supt3, Supt4a, Supt5, Supt6, Supt7l, Supv3l1, Surf1, Surf2, Surf4, Surf6, Susd3, Susd6, Suv39h1, Suv39h2, Suz12, Svbp, Svil, Svip, Swap70, Swi5, Swsap1, Swt1, Syap1, Syce2,
Syde2, Syf2, Syk, Sympk, Syncrip, Syndig1l, Syne2, Syne3, Syngap1, Syngr1, Syngr2, Syngr4, Synj1, Synj2, Synj2bp, Synrg, Syp, Sypl1, Sys1, Syt11, Syt2, Syt3, Syt8, Syvn1, Szrd1,
Szt2, Tab1, Tab2, Tab3, Tac4, Tacc1, Tacc2, Tacc3, Taco1, Tada1, Tada2a, Tada2b, Tada3, Taf1, Taf10, Taf11, Taf12, Taf13, Taf15, Taf1a, Taf1b, Taf1c, Taf1d, Taf3, Taf4,
Taf4b, Taf5, Taf5l, Taf6, Taf6l, Taf7, Taf8, Taf9, Tafa2, Tagap, Tagln2, Taldo1, Tamalin, Tamm41, Tanc1, Tango2, Tango6, Tank, Taok1, Taok2, Taok3, Tap1, Tap2, Tapbp, Tapt1,
Tarbp1, Tarbp2, Tardbp, Tars1, Tars2, Tars3, Tas1r1, Tas2r138, Tasl2, Tasor, Tasor2, Tasp1, Tatdn1, Tatdn2, Tatdn3, Tax1bp1, Tax1bp3, Taz, Tbc1d1, Tbc1d10a, Tbc1d10b, Tbc1d10c, Tbc1d12, Tbc1d13, Tbc1d14,
Tbc1d15, Tbc1d16, Tbc1d17, Tbc1d19, Tbc1d2, Tbc1d20, Tbc1d22a, Tbc1d22b, Tbc1d23, Tbc1d24, Tbc1d25, Tbc1d31, Tbc1d32, Tbc1d4, Tbc1d5, Tbc1d7, Tbc1d8b, Tbc1d9, Tbc1d9b, Tbca, Tbcb, Tbcc, Tbccd1, Tbcd, Tbce,
Tbcel, Tbck, Tbk1, Tbl1x, Tbl1xr1, Tbl2, Tbl3, Tbp, Tbpl1, Tbrg1, Tbrg4, Tbx19, Tbxa2r, Tcaf2, Tcaim, Tcam1, Tcea1, Tcea2, Tceal9, Tceanc, Tceanc2, Tcerg1, Tcf12, Tcf19, Tcf25,
Tcf3, Tcf4, Tcf7, Tcf7l2, Tchp, Tcirg1, Tcn2, Tcof1, Tcp1, Tcp11l2, Tcstv6a, Tcta, Tctn1, Tctn3, Tdg, Tdp1, Tdp2, Tdrd3, Tdrd5, Tdrd7, Tec, Tecpr1, Tecpr2, Tecr, Tedc1,
Tedc2, Teddm2, Tef, Tefm, Telo2, Ten1, Tent2, Tent4a, Tent4b, Tent5b, Tent5c, Tent5d, Tepsin, Terf1, Terf2, Terf2ip, Tert, Tesc, Tesk2, Tesmin, Tespa1, Tet2, Tet3, Tex10, Tex14,
Tex2, Tex261, Tex264, Tex30, Tex38, Tex44, Tex9, Tfam, Tfap4, Tfb1m, Tfb2m, Tfcp2, Tfcp2l1, Tfdp1, Tfdp2, Tfe3, Tfeb, Tfg, Tfip11, Tfpt, Tfr2, Tfrc, Tgds, Tgfb1, Tgfb3,
Tgfbr1, Tgfbr2, Tgfbrap1, Tgif1, Tgs1, Tgtp1, Tgtp2, Tha1, Thada, Thap1, Thap11, Thap12, Thap2, Thap3, Thap4, Thap7, Thbs3, Them4, Them6, Themis2, Thg1l, Thnsl1, Thoc1, Thoc2, Thoc3,
Thoc6, Thoc7, Thop1, Thra, Thrap3, Thrb, Thsd1, Thumpd1, Thumpd2, Thumpd3, Thyn1, Tia1, Tial1, Ticam1, Ticrr, Tifab, Tigar, Tigd2, Tigd3, Tigd5, Timcc, Timeless, Timm10, Timm10b, Timm13,
Timm17a, Timm17b, Timm21, Timm22, Timm23, Timm29, Timm44, Timm50, Timm8a1, Timm8b, Timm9, Timmdc1, Tinf2, Tiparp, Tipin, Tiprl, Tirap, Tjap1, Tk1, Tk2, Tkt, Tlcd1, Tlcd2, Tlcd3a, Tle1,
Tle3, Tle4, Tle6, Tlk1, Tlk2, Tln1, Tlnrd1, Tlr1, Tlr4, Tlr6, Tlr7, Tlr9, Tm2d1, Tm2d2, Tm2d3, Tm4sf5, Tm6sf1, Tm7sf2, Tm7sf3, Tm9sf1, Tm9sf2, Tm9sf3, Tm9sf4, Tma16, Tma7,
Tmbim1, Tmbim4, Tmbim6, Tmc6, Tmc8, Tmcc1, Tmcc2, Tmcc3, Tmco1, Tmco4, Tmco6, Tmed1, Tmed10, Tmed2, Tmed3, Tmed4, Tmed5, Tmed7, Tmed8, Tmed9, Tmem100, Tmem101, Tmem106a, Tmem106b, Tmem106c,
Tmem107, Tmem108, Tmem109, Tmem11, Tmem115, Tmem116, Tmem119, Tmem120a, Tmem120b, Tmem121, Tmem121b, Tmem123, Tmem126a, Tmem126b, Tmem127, Tmem128, Tmem129, Tmem131, Tmem131l, Tmem135, Tmem140, Tmem143, Tmem147, Tmem14a, Tmem14c,
Tmem151a, Tmem154, Tmem156, Tmem160, Tmem161a, Tmem161b, Tmem163, Tmem164, Tmem165, Tmem167, Tmem167b, Tmem168, Tmem169, Tmem170, Tmem170b, Tmem175, Tmem177, Tmem179b, Tmem18, Tmem181a, Tmem183a, Tmem184a, Tmem184b, Tmem184c, Tmem185b,
Tmem186, Tmem19, Tmem191, Tmem192, Tmem198, Tmem198b, Tmem201, Tmem203, Tmem205, Tmem208, Tmem209, Tmem214, Tmem216, Tmem217, Tmem218, Tmem219, Tmem220, Tmem221, Tmem222, Tmem223, Tmem229b, Tmem230, Tmem234, Tmem237, Tmem240,
Tmem242, Tmem243, Tmem245, Tmem248, Tmem25, Tmem256, Tmem258, Tmem259, Tmem260, Tmem263, Tmem267, Tmem270, Tmem273, Tmem33, Tmem35b, Tmem38a, Tmem38b, Tmem39a, Tmem39b, Tmem40, Tmem41a, Tmem41b, Tmem42, Tmem43, Tmem44,
Tmem50a, Tmem50b, Tmem53, Tmem59, Tmem59l, Tmem60, Tmem62, Tmem63a, Tmem63b, Tmem64, Tmem65, Tmem67, Tmem68, Tmem69, Tmem70, Tmem71, Tmem79, Tmem80, Tmem86a, Tmem87a, Tmem87b, Tmem8b, Tmem9, Tmem94, Tmem97,
Tmem98, Tmem9b, Tmf1, Tmod3, Tmpo, Tmppe, Tmsb10, Tmsb4x, Tmt1a, Tmtc3, Tmtc4, Tmub1, Tmub2, Tmx1, Tmx2, Tmx3, Tmx4, Tnf, Tnfaip1, Tnfaip3, Tnfaip8, Tnfaip8l1, Tnfaip8l2, Tnfrsf11a, Tnfrsf12a,
Tnfrsf13b, Tnfrsf13c, Tnfrsf14, Tnfrsf18, Tnfrsf19, Tnfrsf1b, Tnfrsf21, Tnfrsf22, Tnfrsf23, Tnfrsf26, Tnfrsf9, Tnfsf10, Tnfsf8, Tnfsf9, Tnip1, Tnip2, Tnk1, Tnk2, Tnks, Tnks2, Tnni2, Tnni3, Tnnt1, Tnpo1, Tnpo2,
Tnpo3, Tnrc18, Tnrc6a, Tnrc6b, Tnrc6c, Tns1, Tns3, Tob1, Tob2, Toe1, Togaram1, Togaram2, Tollip, Tom1, Tom1l2, Tomm20, Tomm22, Tomm34, Tomm40, Tomm40l, Tomm5, Tomm6, Tomm7, Tomm70a, Top1,
Top1mt, Top2a, Top2b, Top3a, Top3b, Topbp1, Topors, Tor1a, Tor1aip1, Tor1aip2, Tor1b, Tor2a, Tor3a, Tor4a, Tox4, Tpcn1, Tpcn2, Tpd52, Tpd52l2, Tpgs1, Tpgs2, Tph1, Tph2, Tpi1, Tpk1,
Tpm1, Tpm2, Tpm3, Tpm4, Tpmt, Tpp1, Tpp2, Tppp, Tpr, Tpra1, Tprg1l, Tprkb, Tprn, Tpst1, Tpst2, Tpt1, Tpx2, Tra2a, Tra2b, Trabd, Tradd, Traf2, Traf3, Traf3ip3, Traf4,
Traf5, Traf6, Traf7, Trafd1, Traip, Trak2, Tram1, Tram2, Trap1, Trappc1, Trappc10, Trappc11, Trappc12, Trappc13, Trappc14, Trappc2, Trappc2b, Trappc2l, Trappc3, Trappc3l, Trappc4, Trappc5, Trappc6a, Trappc6b, Trappc8,
Trappc9, Trav10n, Trav15-1-dv6-1, Trav17, Trbv1, Trbv12-1, Trbv12-2, Trbv2, Trbv23, Trbv3, Trbv31, Trdmt1, Trem1, Treml2, Treml6, Trex1, Trgj2, Trgv2, Trgv3, Trgv7, Triap1, Trib1, Trib2, Trib3, Trim11,
Trim12a, Trim12c, Trim13, Trim14, Trim16, Trim17, Trim2, Trim21, Trim23, Trim24, Trim25, Trim26, Trim27, Trim28, Trim29, Trim3, Trim30a, Trim30b, Trim30d, Trim32, Trim34a, Trim34b, Trim35, Trim36, Trim37,
Trim39, Trim41, Trim44, Trim45, Trim46, Trim47, Trim56, Trim59, Trim65, Trim69, Trim7, Triobp, Trip10, Trip11, Trip12, Trip13, Trip4, Trir, Trit1, Trmt1, Trmt10a, Trmt10b, Trmt10c, Trmt11, Trmt112,
Trmt13, Trmt1l, Trmt2a, Trmt2b, Trmt44, Trmt5, Trmt6, Trmt61a, Trmt9b, Trmu, Trnau1ap, Trnt1, Troap, Trp53, Trp53bp1, Trp53bp2, Trp53i11, Trp53i13, Trp53inp1, Trp53inp2, Trp53rka, Trp53rkb, Trpa1, Trpc2, Trpc3,
Trpc4, Trpc4ap, Trpm4, Trpm5, Trpm7, Trpm8, Trps1, Trpt1, Trpv2, Trpv4, Trrap, Trub1, Trub2, Tsacc, Tsc1, Tsc2, Tsc22d1, Tsc22d2, Tsc22d3, Tsc22d4, Tsen15, Tsen2, Tsen34, Tsen54, Tsfm,
Tsg101, Tsga10, Tshz1, Tsku, Tsn, Tsnax, Tsnaxip1, Tspan13, Tspan14, Tspan15, Tspan17, Tspan3, Tspan31, Tspan32, Tspan4, Tspan5, Tspo, Tspoap1, Tspyl1, Tspyl2, Tspyl3, Tspyl4, Tsr1, Tsr2, Tsr3,
Tssc4, Tssk6, Tst, Tstd2, Tstd3, Ttbk1, Ttbk2, Ttc1, Ttc13, Ttc14, Ttc16, Ttc19, Ttc21a, Ttc21b, Ttc24, Ttc27, Ttc28, Ttc3, Ttc32, Ttc33, Ttc34, Ttc38, Ttc39a, Ttc39b, Ttc39d,
Ttc4, Ttc41, Ttc5, Ttc7, Ttc8, Ttc9b, Ttc9c, Ttf1, Ttf2, Tti1, Tti2, Ttk, Ttll1, Ttll11, Ttll12, Ttll13, Ttll4, Ttll5, Ttll9, Ttpa, Ttpal, Ttyh3, Tuba1a, Tuba1b, Tuba4a,
Tubb2a, Tubb2b, Tubb3, Tubb4b, Tubb5, Tubd1, Tube1, Tubg1, Tubg2, Tubgcp2, Tubgcp3, Tubgcp4, Tubgcp5, Tubgcp6, Tufm, Tulp3, Tulp4, Tusc1, Tusc2, Tusc3, Tut1, Tut4, Tut7, Tvp23b, Twf1,
Twf2, Twnk, Twsg1, Txlna, Txlnb, Txlng, Txn1, Txn2, Txndc11, Txndc12, Txndc15, Txndc16, Txndc17, Txndc9, Txnip, Txnl1, Txnl4a, Txnl4b, Txnrd1, Txnrd2, Txnrd3, Tyms, Tyro3, Tyrobp, Tysnd1,
Tyw1, Tyw2, Tyw3, Tyw5, Tzmp1, U2af1, U2af1l4, U2af2, U2surp, Uaca, Uap1, Uap1l1, Uba1, Uba2, Uba3, Uba5, Uba52, Uba6, Uba7, Ubac1, Ubac2, Ubald1, Ubald2, Ubap1, Ubap2,
Ubap2l, Ubash3b, Ubb, Ubc, Ube2a, Ube2b, Ube2c, Ube2d1, Ube2d2a, Ube2d3, Ube2e1, Ube2e2, Ube2e3, Ube2f, Ube2g1, Ube2g2, Ube2h, Ube2i, Ube2j1, Ube2j2, Ube2k, Ube2l3, Ube2l6, Ube2m, Ube2n,
Ube2o, Ube2q1, Ube2q2, Ube2r2, Ube2s, Ube2t, Ube2v1, Ube2v2, Ube2w, Ube2z, Ube3a, Ube3b, Ube3c, Ube4a, Ube4b, Ubfd1, Ubiad1, Ubl3, Ubl4a, Ubl5, Ubl7, Ublcp1, Ubn1, Ubn2, Ubox5,
Ubp1, Ubqln1, Ubqln2, Ubqln4, Ubr1, Ubr2, Ubr3, Ubr4, Ubr5, Ubr7, Ubtd1, Ubtd2, Ubxn1, Ubxn10, Ubxn11, Ubxn2a, Ubxn2b, Ubxn4, Ubxn6, Ubxn7, Ubxn8, Uchl1, Uchl3, Uchl5, Uck1,
Uck2, Uckl1, Ucp2, Uevld, Ufd1, Ufl1, Ufm1, Ufsp1, Ufsp2, Ugcg, Ugdh, Uggt1, Uggt2, Ugp2, Ugt1a6a, Uhmk1, Uhrf1, Uhrf2, Uimc1, Ulbp1, Ulk1, Ulk2, Ulk3, Umad1, Umps,
Unc119, Unc119b, Unc13a, Unc13d, Unc45a, Unc50, Unc93b1, Ung, Unk, Unkl, Upf1, Upf2, Upf3a, Upf3b, Upk1a, Upk3bl, Upp2, Uqcc1, Uqcc2, Uqcc3, Uqcc4, Uqcc5, Uqcc6, Uqcr10, Uqcr11,
Uqcrb, Uqcrc1, Uqcrc2, Uqcrfs1, Uqcrh, Uqcrq, Urb1, Urb2, Urgcp, Uri1, Urm1, Urod, Uros, Usb1, Use1, Usf1, Usf2, Usf3, Ush1g, Ushbp1, Uso1, Usp1, Usp10, Usp12, Usp14,
Usp15, Usp16, Usp18, Usp19, Usp2, Usp20, Usp21, Usp22, Usp24, Usp25, Usp27x, Usp28, Usp3, Usp30, Usp31, Usp32, Usp33, Usp34, Usp35, Usp36, Usp37, Usp38, Usp39, Usp4, Usp40,
Usp42, Usp43, Usp45, Usp46, Usp47, Usp48, Usp49, Usp5, Usp6nl, Usp8, Usp9x, Uspl1, Utp11, Utp14a, Utp14b, Utp15, Utp18, Utp20, Utp23, Utp25, Utp3, Utp4, Utp6, Uvrag, Uvssa,
Uxs1, Uxt, Vac14, Vamp1, Vamp2, Vamp3, Vamp4, Vamp5, Vamp8, Vangl2, Vapa, Vapb, Vars1, Vars2, Vasp, Vat1l, Vav1, Vav2, Vcan, Vcf1, Vcf2, Vcl, Vcp, Vcpip1, Vcpkmt,
Vdac1, Vdac2, Vdac3, Vdr, Vegfa, Vegfc, Vezf1, Vezt, Vgf, Vgll4, Vhl, Vim, Vipas39, Vipr1, Vipr2, Virma, Vkorc1, Vkorc1l1, Vma12, Vma21, Vma22, Vmac, Vmn1r4, Vmp1, Vpreb1a,
Vpreb1b, Vpreb3, Vps11, Vps13a, Vps13b, Vps13c, Vps13d, Vps16, Vps18, Vps25, Vps26a, Vps26b, Vps26c, Vps28, Vps29, Vps33a, Vps33b, Vps35, Vps35l, Vps36, Vps37a, Vps37b, Vps37c, Vps37d, Vps39,
Vps41, Vps45, Vps4a, Vps4b, Vps50, Vps51, Vps52, Vps53, Vps54, Vps72, Vps8, Vps9d1, Vrk1, Vrk2, Vrk3, Vrtn, Vsir, Vta1, Vti1a, Vti1b, Vwa1, Vwa5a, Vwa8, Wac, Wapl,
Wars1, Wars2, Was, Wasf1, Wasf2, Washc1, Washc2, Washc3, Washc4, Washc5, Wasl, Wbp1, Wbp11, Wbp1l, Wbp2, Wbp4, Wdcp, Wdfy1, Wdfy2, Wdfy3, Wdfy4, Wdhd1, Wdpcp, Wdr1, Wdr11,
Wdr12, Wdr13, Wdr18, Wdr19, Wdr24, Wdr25, Wdr26, Wdr3, Wdr31, Wdr33, Wdr35, Wdr36, Wdr37, Wdr38, Wdr4, Wdr41, Wdr43, Wdr44, Wdr45, Wdr45b, Wdr46, Wdr47, Wdr48, Wdr5, Wdr53,
Wdr55, Wdr59, Wdr5b, Wdr6, Wdr62, Wdr7, Wdr70, Wdr73, Wdr74, Wdr75, Wdr76, Wdr77, Wdr81, Wdr82, Wdr83, Wdr83os, Wdr89, Wdr90, Wdr91, Wdr93, Wdsub1, Wdtc1, Wee1, Wfdc21, Wfdc3,
Wfs1, Whamm, Whr1, Wif1, Wipf1, Wipf2, Wipi1, Wipi2, Wiz, Wnk1, Wnt11, Wnt5b, Wrap53, Wrap73, Wrn, Wrnip1, Wsb1, Wsb2, Wtap, Wwc2, Wwox, Wwp1, Wwp2, Xab2, Xaf1,
Xbp1, Xiap, Xirp1, Xkr5, Xkr8, Xndc1, Xntrpc, Xpa, Xpc, Xpnpep1, Xpnpep2, Xpnpep3, Xpo1, Xpo4, Xpo5, Xpo6, Xpo7, Xpot, Xpr1, Xrcc1, Xrcc2, Xrcc3, Xrcc4, Xrcc5, Xrcc6,
Xrn1, Xrn2, Xrra1, Xtbd1, Xxylt1, Xylt2, Yae1d1, Yaf2, Yars1, Yars2, Ybx1, Ybx3, Ydjc, Yeats2, Yeats4, Yif1a, Yif1b, Yipf1, Yipf2, Yipf3, Yipf4, Yipf5, Yipf6, Yjefn3, Yju2,
Yju2b, Ykt6, Ylpm1, Yme1l1, Yod1, Ypel1, Ypel2, Ypel3, Ypel5, Yrdc, Ythdc1, Ythdf1, Ythdf2, Ythdf3, Ywhab, Ywhae, Ywhag, Ywhah, Ywhaq, Ywhaz, Yy1, Yy2, Zap70, Zbed3, Zbed4,
Zbed6, Zbp1, Zbtb1, Zbtb10, Zbtb11, Zbtb12, Zbtb14, Zbtb17, Zbtb18, Zbtb2, Zbtb20, Zbtb21, Zbtb22, Zbtb24, Zbtb25, Zbtb26, Zbtb3, Zbtb32, Zbtb33, Zbtb34, Zbtb35, Zbtb37, Zbtb38, Zbtb39, Zbtb4,
Zbtb40, Zbtb41, Zbtb43, Zbtb44, Zbtb45, Zbtb46, Zbtb48, Zbtb49, Zbtb5, Zbtb6, Zbtb7a, Zbtb7b, Zbtb8os, Zbtb9, Zc2hc1a, Zc2hc1c, Zc3h10, Zc3h11a, Zc3h12a, Zc3h12d, Zc3h13, Zc3h14, Zc3h15, Zc3h18, Zc3h3,
Zc3h4, Zc3h6, Zc3h7a, Zc3h8, Zc3hav1, Zc3hav1l, Zc3hc1, Zc4h2, Zcchc10, Zcchc17, Zcchc2, Zcchc24, Zcchc4, Zcchc7, Zcchc8, Zcchc9, Zcrb1, Zcwpw1, Zdhhc12, Zdhhc13, Zdhhc14, Zdhhc16, Zdhhc17, Zdhhc18, Zdhhc20,
Zdhhc21, Zdhhc23, Zdhhc24, Zdhhc3, Zdhhc4, Zdhhc5, Zdhhc6, Zdhhc7, Zdhhc9, Zeb1, Zeb2, Zer1, Zfand1, Zfand2a, Zfand2b, Zfand3, Zfand4, Zfand5, Zfand6, Zfas1, Zfat, Zfc3h1, Zfhx2, Zfp1, Zfp1006,
Zfp1007, Zfp1008, Zfp101, Zfp106, Zfp11, Zfp110, Zfp113, Zfp119a, Zfp119b, Zfp12, Zfp120, Zfp128, Zfp14, Zfp141, Zfp142, Zfp143, Zfp146, Zfp148, Zfp157, Zfp160, Zfp169, Zfp174, Zfp180, Zfp182, Zfp189,
Zfp202, Zfp207, Zfp212, Zfp213, Zfp217, Zfp219, Zfp229, Zfp235, Zfp236, Zfp239, Zfp24, Zfp248, Zfp251, Zfp26, Zfp260, Zfp263, Zfp266, Zfp267, Zfp268, Zfp27, Zfp273, Zfp275, Zfp276, Zfp277, Zfp28,
Zfp280b, Zfp280c, Zfp280d, Zfp281, Zfp282, Zfp287, Zfp292, Zfp30, Zfp300, Zfp316, Zfp318, Zfp319, Zfp322a, Zfp324, Zfp326, Zfp329, Zfp335, Zfp341, Zfp345, Zfp346, Zfp35, Zfp354c, Zfp358, Zfp36, Zfp367,
Zfp369, Zfp36l1, Zfp36l2, Zfp382, Zfp383, Zfp384, Zfp385a, Zfp386, Zfp39, Zfp395, Zfp397, Zfp398, Zfp40, Zfp407, Zfp408, Zfp41, Zfp414, Zfp418, Zfp420, Zfp422, Zfp426, Zfp428, Zfp429, Zfp438, Zfp444,
Zfp446, Zfp449, Zfp451, Zfp455, Zfp456, Zfp457, Zfp458, Zfp46, Zfp467, Zfp472, Zfp473, Zfp493, Zfp507, Zfp51, Zfp511, Zfp512, Zfp512b, Zfp513, Zfp518a, Zfp523, Zfp524, Zfp526, Zfp54, Zfp553, Zfp560,
Zfp566, Zfp568, Zfp574, Zfp579, Zfp58, Zfp580, Zfp592, Zfp593, Zfp595, Zfp597, Zfp598, Zfp599, Zfp60, Zfp605, Zfp606, Zfp607b, Zfp608, Zfp609, Zfp61, Zfp617, Zfp619, Zfp62, Zfp622, Zfp628, Zfp629,
Zfp637, Zfp638, Zfp639, Zfp64, Zfp644, Zfp646, Zfp65, Zfp652, Zfp653, Zfp655, Zfp658, Zfp661, Zfp663, Zfp664, Zfp667, Zfp668, Zfp672, Zfp677, Zfp68, Zfp687, Zfp688, Zfp689, Zfp69, Zfp691, Zfp692,
Zfp696, Zfp7, Zfp703, Zfp704, Zfp706, Zfp707, Zfp708, Zfp709, Zfp710, Zfp712, Zfp715, Zfp719, Zfp729a, Zfp729b, Zfp738, Zfp74, Zfp740, Zfp746, Zfp747, Zfp747l1, Zfp748, Zfp758, Zfp759, Zfp764, Zfp764l1,
Zfp768, Zfp770, Zfp771, Zfp777, Zfp784, Zfp786, Zfp787, Zfp788, Zfp790, Zfp799, Zfp800, Zfp808, Zfp809, Zfp81, Zfp810, Zfp82, Zfp820, Zfp821, Zfp825, Zfp830, Zfp839, Zfp84, Zfp846, Zfp850, Zfp865,
Zfp866, Zfp867, Zfp868, Zfp87, Zfp871, Zfp874a, Zfp874b, Zfp90, Zfp91, Zfp93, Zfp932, Zfp933, Zfp935, Zfp94, Zfp940, Zfp942, Zfp944, Zfp945, Zfp946, Zfp949, Zfp950, Zfp951, Zfp952, Zfp953, Zfp954,
Zfp956, Zfp958, Zfp959, Zfp961, Zfp963, Zfp974, Zfp975, Zfp984, Zfp994, Zfp995, Zfpl1, Zfpm1, Zfr, Zfr2, Zfyve1, Zfyve16, Zfyve19, Zfyve21, Zfyve26, Zfyve27, Zgpat, Zgrf1, Zhx1, Zhx2, Zhx3,
Zik1, Zkscan1, Zkscan14, Zkscan16, Zkscan17, Zkscan3, Zkscan4, Zkscan5, Zkscan6, Zkscan8, Zmat1, Zmat2, Zmat3, Zmat4, Zmat5, Zmiz1, Zmiz2, Zmpste24, Zmym1, Zmym2, Zmym3, Zmym4, Zmym5, Zmym6, Zmynd10,
Zmynd11, Zmynd12, Zmynd19, Zmynd8, Znfx1, Zng1, Znhit1, Znhit2, Znhit3, Znhit6, Znrd2, Znrf1, Znrf2, Znrf3, Zp1, Zpbp, Zpbp2, Zpr1, Zranb1, Zranb2, Zranb3, Zrsr2, Zrsr2-ps1, Zscan12, Zscan2,
Zscan20, Zscan21, Zscan22, Zscan25, Zscan26, Zscan29, Zswim1, Zswim3, Zswim4, Zswim6, Zswim7, Zswim8, Zswim9, Zup1, Zw10, Zwilch, Zwint, Zxdc, Zyg11b, Zzef1, Zzz3
